autosomal recessive nonsyndromic deafness 112
Xenopus laevis, Alliance of Genome Resources disease annotations

An autosomal recessive nonsyndromic deafness characterized by postlingual progressive sensorineural hearing impairment that has material basis in homozygous or compound heterozygous mutation in the BDP1 gene on chromosome 5q13.2.

Identifier: DOID:0111637
Synonyms: autosomal recessive deafness 112; BDP1-RELATED CONDITION; DFNB112; HEARING LOSS, AUTOSOMAL RECESSIVE 112
Parent terms: is a autosomal recessive nonsyndromic deafness
Evidence codes: IEA electronic annotation

Associated genes (2):
- bdp1.L (BDP1 general transcription factor IIIB subunit L homeolog): implicated via orthology, IEA based on BDP1 (Hsa)
- bdp1.S (BDP1 general transcription factor IIIB subunit S homeolog): implicated via orthology, IEA based on BDP1 (Hsa)
